Organism: Homo sapiens
Source: GTRD 20.06 (part 2 of 2)
Method: at least one ChIP-seq meta-cluster of the factor in the promoter, -1000 to +100 bp from the transcription start site

Bound genes, continued:
HDAC5, HDAC7, HDGF, HDGFL2, HDGFL3, HDHD5, HDHD5-AS1, HDIP1, HDLBP, HEATR5A, HEBP1, HECTD2, HEG1, HEIH, HENMT1, HERC2, HERC2P3, HES2, HES5, HEXD, HGD, HGFAC, HGS, HGSNAT, HHAT,
HHEX, HHIP, HHIP-AS1, HIBCH, HIC1, HIF1A-AS3, HIF3A, HIP1, HIP1R, HIPK1, HIPK1-AS1, HIPK2, HIPK3, HIVEP1, HIVEP2, HIVEP3, HK3, HLCS, HMBS, HMCN2, HMG20A, HMGA1, HMGB1, HMGB2, HMGN1,
HMGN5, HNRNPA1P70, HNRNPA2B1, HNRNPA3P9, HNRNPD, HNRNPKP3, HNRNPL, HOMER1, HOMER3, HOXA10, HOXA10-HOXA9, HOXA4, HOXA5, HOXD1, HOXD11, HOXD8, HP, HP1BP3, HPCAL1, HPF1, HRAS, HRH1, HRH2, HRH3, HRK,
HS1BP3, HS6ST1, HSBP1L1, HSD11B2, HSD52, HSDL1, HSF1, HSF2BP, HSF5, HSP90AA1, HSPA12A, HSPA12B, HSPG2, HTATSF1, HTR4, HTR6, HTR7, HTR7P1, HTRA1, HTT, HUNK, HUWE1, HYAL2, HYMAI, IBA57,
IBA57-DT, ICA1, ICMT-DT, ID2-AS1, IDH2, IDH3A, IDUA, IFITM10, IFNGR2, IFT140, IFT25, IFT43, IFT88, IGF1R, IGF2, IGF2-AS, IGF2R, IGFBP2, IGFBP3, IGFBP6, IGHD1-26, IGHD3-22, IGHD7-27, IGHJ1, IGHJ1P,
IGHJ2, IGHJ2P, IGHJ3, IGHJ4, IGHV4-4, IGHVII-22-1, IGHVII-30-21, IGHVIII-25-1, IGLV3-10, IGLV3-22, IGSF11, IGSF3, IGSF9B, IHH, IKBKG, IKZF1, IL10RA, IL12A-AS1, IL12RB2, IL13, IL15RA, IL17C, IL17D, IL17RC, IL17RD,
IL1B, IL20RA, IL3, IL32, IL4R, IL6ST, IL6ST-DT, IL9R, ILK, IMMP2L, IMPA2, IMPACT, IMPDH1, INAFM2, ING2, ING2-DT, ING5, INHBB, INPP1, INPP4A, INPP5A, INPP5E, INPP5F, INPPL1, INSIG1,
INSIG1-DT, INSM1, INSR, INSYN2A, INTS1, INTS15, INTS6, INTS6-AS1, INTU, IPCEF1, IPMK, IPO4, IPO5, IQANK1, IQSEC3, IRF1, IRF5, IRF8, IRGC, IRX2, IRX3, IRX4, IRX4-DT, IRX5, ISOC1,
ITFG2-AS1, ITGA11, ITGA3, ITGA6, ITGA9, ITGAX, ITGB2, ITGB3, ITGB3BP, ITGB4, ITGB8, ITIH3, ITIH4, ITIH5, ITLN2, ITM2A, ITPK1, ITPKA, ITPKB, ITPR1, ITPR2, ITPRID2, ITPRIPL2, JADE1, JADE3,
JAG1, JAG2, JAK1, JAKMIP1, JAKMIP1-DT, JAKMIP3, JCADP1, JMJD1C, JMJD8, JOSD1, JPT1, JPT2, JRK, JUND, KANK1, KANK1-AS1, KANK2, KANK3, KANK4, KANSL1, KANSL1-AS1, KAT6B, KATNAL2, KATNB1, KAZALD1,
KC877982.1, KCMF1, KCNA6-AS1, KCNAB1, KCNB2, KCNC1, KCNC4, KCND2, KCND3, KCNE5, KCNG2, KCNG3, KCNH2, KCNH3, KCNIP1, KCNIP3, KCNIP4, KCNJ11, KCNJ5, KCNK10, KCNK12, KCNK13, KCNK15, KCNK2, KCNK3,
KCNK9, KCNMA1, KCNQ1, KCNQ2, KCNQ3, KCNQ4, KCNS2, KCNS3, KCTD11, KCTD12, KCTD15, KCTD17, KCTD18, KCTD19, KCTD20, KCTD3, KCTD5, KCTD6, KCTD7, KCTD8, KDELR3, KDM2A, KDM2B, KDM4B, KDSR,
KDSR-DT, KEAP1, KHDC1, KHDC1-AS1, KHDRBS1, KHNYN, KIAA0232, KIAA1549, KIAA1614, KIAA1671, KIAA2013, KIAA2013P1, KIF13A, KIF1A, KIF1B, KIF21B, KIF3B, KIF5C, KIFC2, KIFC3, KIRREL3, KL, KLC1, KLC2, KLC3,
KLF11, KLF13, KLF15, KLF2, KLF2-DT, KLF3, KLF4, KLF6, KLHDC2, KLHDC7B, KLHL15, KLHL17, KLHL22, KLHL29, KLHL32, KLHL35, KLK2, KLLN, KMT2A, KMT2C, KMT2D, KMT2E, KMT5A, KMT5AP2, KMT5B,
KPNA1, KRAS, KREMEN1, KRT10, KRT10-AS1, KRT17P3, KRT18P53, KRT74, KRTAP10-6, KRTAP5-6, KYAT1, L1CAM, L3MBTL1, L3MBTL4, LACC1, LACTB, LAIR1, LAIR2, LALBA, LAMA1, LAMA3, LAMA5, LAMC3, LAMP1, LAMTOR2,
LAPTM4B, LARGE1, LARP1, LARP1B, LARP6, LBH, LBR, LBX1-AS1, LCE1B, LCN9, LCOR, LCP1, LDLRAD3, LENG8, LENG8-AS1, LEPR, LETM1, LETR1, LFNG, LGALS3, LGALS8, LGALSL, LGI2, LGR4, LHFPL2,
LHFPL4, LHPP, LHX3, LHX6, LIG3, LILRA4, LILRB4, LIMA1, LIMD1, LIMD2, LIMS1, LIMS2, LIN28B-AS1, LIN7B, LINC00052, LINC00243, LINC00261, LINC00278, LINC00317, LINC00327, LINC00328-2P, LINC00472, LINC00479, LINC00539, LINC00635,
LINC00641, LINC00682, LINC00850, LINC00937, LINC00943, LINC01016, LINC01018, LINC01089, LINC01124, LINC01198, LINC01260, LINC01266, LINC01345, LINC01392, LINC01411, LINC01414, LINC01511, LINC01569, LINC01638, LINC01664, LINC01750, LINC01770, LINC01818, LINC01837, LINC01864,
LINC01913, LINC01920, LINC01947, LINC01990, LINC02028, LINC02114, LINC02201, LINC02356, LINC02361, LINC02482, LINC02514, LINC02524, LINC02693, LINC02709, LINC02762, LINC02774, LINC02846, LINC02936, LINC02980, LINC03022, LINC03066, LINGO1, LINS1, LIPT2, LITATS1,
LLGL1, LLGL2, LMBR1, LMF1, LMNB1, LMNB1-DT, LMNB2, LMNTD2, LMO1, LMO2, LMO4, LMO7, LMO7-AS1, LMTK1, LMX1B-DT, LNCOC1, LOC100130587, LOC100289230, LOC100419928, LOC100420084, LOC100505942, LOC100506235, LOC100652758, LOC100996437, LOC101927692,
LOC101927702, LOC101927708, LOC101927993, LOC101928201, LOC101928733, LOC102723944, LOC105369147, LOC105370670, LOC105370947, LOC105370969, LOC105371083, LOC105372295, LOC105372705, LOC105372725, LOC105372969, LOC105373343, LOC105373346, LOC105373390, LOC105374971, LOC105375523, LOC105375971, LOC105379311, LOC107985020, LOC110467521, LOC112268270,
LOC115308161, LOC124900217, LOC124900275, LOC124900824, LOC124901020, LOC124901168, LOC124902108, LOC124903031, LOC124903398, LOC124903523, LOC124903670, LOC124903852, LOC124903931, LOC124904048, LOC124904544, LOC124904890, LOC124905069, LOC124905271, LOC124906280, LOC124906712, LOC124907890, LOC124908064, LOC124909376, LOC154449, LOC283683,
LOC339298, LOC375196, LOC388248, LOC401442, LOC728660, LOC729732, LONRF1, LOXL1-AS1, LPAR1, LPAR3, LPCAT1, LPCAT4, LPIN2, LPP-AS2, LRAT, LRBA, LRCH3, LRFN2, LRFN4, LRFN5, LRIG1, LRIG3, LRIG3-DT, LRP1-AS, LRP11,
LRP12, LRP2BP, LRP4-AS1, LRP5, LRP5L, LRP6, LRPPRC, LRRC14, LRRC20, LRRC24, LRRC36, LRRC37A16P, LRRC37A3, LRRC37A5P, LRRC3B, LRRC42, LRRC4B, LRRC52-AS1, LRRC58, LRRC63, LRRC7, LRRC75A, LRRC75B, LRRC8A, LRRC8B,
LRRC8C, LRRC8C-DT, LRRC8D, LRRFIP1, LRRK1, LRTM2, LSG1, LSM12, LSM14A, LSM6, LSM7, LSMEM1, LTB4R, LTBP2, LTBP3, LTBP4, LUC7L3, LUZP1, LY6E, LYNX1, LYRM9, LYSET, LYSMD2, LYSMD4, LZTS2,
LZTS3, MACF1, MACO1, MACROD1, MACROH2A1, MAD1L1, MADCAM1, MAF, MAF1, MAFA, MAFA-AS1, MAFB, MAFF, MAFG-AS1, MAGEA11, MAGEC3, MAHAC, MAL2, MAMDC2-AS1, MAML1, MAN1A2, MAN1B1, MAN1C1, MAP1LC3B, MAP2,
MAP2K2, MAP2K3, MAP2K4, MAP2K7, MAP3K1, MAP3K15, MAP3K2, MAP3K20, MAP3K4, MAP3K5, MAP3K9, MAP3K9-DT, MAP4K3, MAP4K3-DT, MAP4K5, MAP6D1, MAP7-AS1, MAP7D1, MAP7D2, MAPK10, MAPK12, MAPK13, MAPK1IP1L, MAPK3, MAPK8IP1,
MAPK8IP3, MAPKAPK2, MAPKAPK5, MAPKAPK5-AS1, MAPT, MARCHF10, MARCHF2, MARK1, MARK2, MARK3, MARVELD1, MARVELD2, MAST1, MAST2, MAST3, MAT2A, MAZ, MBD3, MBD5, MBD6, MBOAT2, MBOAT7, MBTD1, MBTPS1, MCF2L,
MCHR2-AS1, MCM8-AS1, MCM9, MCMBP, MCOLN1, MCRIP2, MCU, MCUB, MCUR1, MDGA2, ME1, ME3, MECP2, MED13L, MED14, MED15, MED16, MED24, MEF2D, MEGF11, MEGF6, MEIOB, MEIS1, MEIS3, MELTF,
MELTF-AS1, MEMO1P4, MEST, MET, Metazoa_SRP, METRN, METRNL, METTL9, MFSD11, MGAT4A, MGAT4B, MGAT5, MGAT5B, MGLL, MGME1, MIB1, MIB2, MICAL2, MICAL3, MICALL2, MID1, MIDEAS, MIDEAS-AS1, MIDN, MIER3,
MIMS2, MIMT1, MINK1, MIOS, MIOX, MIPOL1, MIR100HG, MIR1225, MIR124-3, MIR132, MIR152, MIR1538, MIR17HG, MIR210, MIR210HG, MIR212, MIR218-1, MIR219A2HG, MIR3115, MIR3176, MIR3181, MIR3202-1, MIR34AHG, MIR34B, MIR34C,
MIR3619, MIR3621, MIR3659HG, MIR3691, MIR378A, MIR3909, MIR3936HG, MIR3978, MIR4251, MIR4449, MIR4470, MIR4479, MIR4515, MIR4535, MIR4540, MIR4635, MIR4648, MIR4664, MIR4674, MIR4697HG, MIR4705, MIR4734, MIR4787, MIR502, MIR5188,
MIR5189, MIR548AJ2, MIR5587, MIR574, MIR6089, MIR6090, MIR6124, MIR638, MIR6509, MIR656, MIR6720, MIR6769B, MIR6798, MIR6801, MIR6814, MIR6815, MIR6821, MIR6853, MIR7161, MIR7973-2, MIR9-1HG, MIR942, MIR95, MISP3, MKI67,
MKNK2, MKRN1, MKRN2, MLLT1, MLLT10, MLLT3, MLNR, MLPH, MLXIP, MMD, MME, MMP11, MMP2, MNT, MNX1, MNX1-AS2, MOAP1, MOB2, MOCOS, MORC3, MORN1, MOSMO, MPC1, MPDZ, MPG,
MPP1, MPP3, MPPE1, MPRIP, MPST, MRAP, MRAP2, MRAS, MRGBP, MRNIP, MROH1, MROH2A, MROH5, MROH6, MRPL11, MRPL20, MRPS35P2, MRTFA, MRTFB, MS4A2, MSANTD1, MSANTD2-AS1, MSH6, MSI1, MSN,
MT3, MTA1, MTA3, MTCH1, MTCL1, MTCO1P42, MTCO2P33, MTCO3P12, MTCP1, MTERF2, MTFR2, MTG1, MTHFD2L, MTIF3, MTMR10, MTMR12, MTMR7, MTND2P27, MTSS2, MTURN, MTUS1, MTUS2, MVB12B, MVD, MXD1,
MXD4, MXI1, MXRA5Y, MXRA7, MXRA8, MYB, MYBBP1A, MYBPHL, MYCBP2, MYCL, MYCNOS, MYEF2, MYH10, MYH3, MYH9-DT, MYL11, MYL12A, MYL3, MYO18A, MYO1C, MYO6, MYO9A, MYO9B, MYRF, MYRIP,
MZT2A, MZT2B, N4BP2, N4BP3, NAA10, NAA16, NAA25, NAA38, NAA50, NAA50P2, NAA60, NAAA, NAB1, NAB1P1, NACAD, NACC1, NACC2, NADK, NAGLU, NAGPA, NAGPA-AS1, NAGS, NAIF1, NALCN, NAMPT,
NAMPT-AS1, NANOS1, NAP1L4, NAPEPLD, NARF, NARF-AS2, NASP, NAT14, NATD1, NAV2, NCAM1-AS2, NCAPG2, NCK2, NCKIPSD, NCMAP, NCOA1, NCOA2, NCSTN, NDNF, NDOR1, NDRG1, NDRG2, NDRG3, NDRG4, NDST3,
NDUFA10, NDUFA11, NDUFAF2, NDUFAF6, NDUFS7, NEAT1, NEBL, NECAB2, NECAB3, NECTIN1, NEDD1, NEDD4, NEDD4L, NEFM, NEK6, NEK7, NELFA, NELFB, NEMF, NEMP2, NEMP2-DT, NENF, NEO1, NETO1, NETO2,
NEU4, NEURL1, NEURL1B, NEURL4, NEUROG2-AS1, NF1, NFASC, NFAT5, NFATC1, NFATC3, NFE2L2, NFIB, NFIC, NFIX, NFKB1, NFKBIA, NFKBIZ, NFRKB, NGEF, NGFR, NGLY1, NHERF2, NHSL1, NHSL3, NIBAN2,
NIN, NINJ2-AS1, NIPA1, NIPAL2, NIPSNAP2, NKAIN2, NKAIN4, NKD2, NKPD1, NKX1-1, NLGN1-AS1, NLGN2, NLGN4X, NLN, NLRP3, NLRP3P1, NLRP5, NME4, NMRK1, NMU, NMUR1, NNT, NOC4L, NOD2, NOG,
NOL4L, NOM1, NOP53, NOS1AP, NOS2, NOTCH3, NOTUM, NOVA1, NOVA1-DT, NOVA2, NOXO1, NPAS1, NPAS3, NPDC1, NPEPPS, NPEPPSP1, NPFFR1, NPHP3, NPHP3-AS1, NPIPB2, NPL, NPLOC4, NPNT, NPPA, NPR2,
NPTX1, NPTXR, NPW, NPY5R, NR1D2, NR1H2, NR2C2, NR2F2, NR2F2-AS1, NR2F6, NR3C1, NR4A2, NR6A1, NRBP1, NRBP2, NRCAM, NRDC, NREP, NREPP2, NRF1, NRG1, NRG3, NRG4, NRIP1, NRP1,
NRP2, NRROS, NRSN1, NRSN2, NRSN2-AS1, NRXN1, NRXN2, NSD1, NSD2, NSD3, NSFL1C, NSG1, NSMAF, NSMF, NT5C, NT5C2, NT5DC1, NT5DC2, NT5DC3, NT5M, NTAN1P3, NTM, NTNG1, NTNG2, NTRK1,
NUB1, NUBP2, NUCB2, NUCLEOLIN, NUDT14, NUDT16L1, NUDT3, NUDT8, NUMBL, NUP188, NUP210, NUP214, NUP62, NXN, NXPH3, NYAP1, NYNRIN, OBSL1, ODAD2, OFD1P6Y, OGDHL, OGFOD3, OGFRL1, OLA1, OLFM1,
OLFML2A, OLIG1, ONECUT1, ONECUT3, OPCML, OPLAH, OPN1LW, OPRD1, OPRL1, OR2M2, OR2T7, OR4K2, OR5S1P, OR6B2, OR6C1, OR7M1P, ORAI1, OSBP2, OSBPL1A, OSBPL5, OSBPL6, OSGIN2, OSMR, OST4, OSTF1,
OSTN, OTOP1, OTOS, OTUD1, OTUD3, OTUD4, OTUD7A, OTULIN-DT, OTULINL, OVCH1, OVGP1, OXSR1, P2RX2, P2RX5, P2RX5-TAX1BP3, P2RY6, P3H3, P3H4, P4HA2, P4HTM, PABPC4, PABPN1, PACS1, PAFAH1B1, PAH,
PAIP1, PAK2, PALD1, PALLD, PALM2, PALM2AKAP2, PALS2, PAM, PANK2, PANK3, PAOX, PAPPA, PAPSS2, PAQR3, PAQR4, PAQR8, PAQR9, PAQR9-AS1, PARK7, PARM1, PARM1-AS1, PARP1, PARP10, PARP12, PARP16,
PARP6, PARP8, PARVB, PARVG, PASK, PATJ, PATZ1, PAWR, PAX1, PAX2, PAX6, PAXIP1, PAXIP1-DT, PBX3, PBX4, PC, PCBD2, PCBP3, PCDH1, PCDH7, PCDH9, PCGF3, PCGF5, PCMTD1, PCMTD2,
PCNA, PCNX1, PCNX2, PCNX3, PCOLCE2, PCSK1N, PCSK4, PCSK7, PCYOX1L, PCYT2, PDCD2, PDCD2P1, PDCD6, PDCD6IPP2, PDE1C, PDE3A, PDE3B, PDE5A, PDE7A, PDGFC, PDIA2, PDIA3, PDIA6, PDK3, PDLIM1,
PDLIM2, PDPK1, PDPR2P, PDS5A, PDS5B, PDXK, PDZD2, PDZD8, PDZRN3, PEAK1, PEDS1, PEDS1-UBE2V1, PEG3, PELI2, PELI3, PER1, PER2, PER3, PEX10, PEX11G, PEX5L, PFAS, PFKFB3, PFKL, PFKP,
PFN1, PFN2, PFN4, PGAM5, PGAP1, PGAP6, PGBD5, PGCKA1, PGD, PGM1, PGM5P2, PGM5P3-AS1, PGPEP1, PHACTR2, PHACTR3, PHC2, PHETA1, PHF12, PHF20L1, PHF21A, PHF24, PHKA2, PHLDA3, PHLDB3, PHLPP2,
PHPT1, PHRF1, PHYKPL, PI4K2B, PI4KA, PIAS2, PIAS3, PIAS4, PICART1, PID1, PIEZO2, PIGG, PIGP, PIGQ, PIGX, PIGZ, PIK3AP1, PIK3CA, PIK3CA-DT, PIK3CB, PIK3R1, PIK3R2, PIM1, PIM3, PINK1,
PIP5K1C, PIPOX, PISD, PITHD1, PITPNA, PITPNC1, PITPNM1, PITX1, PIWIL4, PJA1, PKD1, PKD1-AS1, PKD1P5, PKD1P6, PKD2, PKDCC, PKIA, PKIG, PKMYT1, PKNOX1, PKNOX2-DT, PLA2G4E, PLA2G4E-AS1, PLAC1, PLAC9,
PLAG1, PLAGL1, PLAGL2, PLAU, PLBD2, PLCB4, PLCD3, PLCG1, PLCH2, PLCL2, PLCXD1, PLD2, PLD3, PLD6, PLEC, PLEK2, PLEKHA1, PLEKHA2, PLEKHG1, PLEKHG2, PLEKHG4B, PLEKHG6, PLEKHH1, PLEKHJ1, PLEKHO1,
PLIN1, PLK3, PLK5, PLOD2, PLPP4, PLPP5, PLPP6, PLPPR5, PLSCR4, PLXDC1, PLXNA3, PLXNB2, PLXND1, PM20D2, PMP22, PMS2, PNCK, PNMA1, PNMA5, PNMA6E, PNMT, PNRC1, PNRC1-DT, PODNL1, PODXL,
PODXL2, POFUT1, POFUT2, POGK, POGLUT3, POLD3, POLE, POLE4, POLG, POLG-DT, POLR3C, POM121, POMGNT2, POMT2, PON2, POU2AF2, POU2F2, POU3F1, PPARGC1A, PPARGC1B, PPFIA4, PPFIBP2, PPIA, PPIB, PPIF,
PPIL6, PPL, PPM1A, PPM1G, PPM1H, PPM1M, PPM1N, PPP1CA, PPP1CB, PPP1R13B, PPP1R13B-DT, PPP1R14C, PPP1R16A, PPP1R1A, PPP1R35, PPP1R35-AS1, PPP1R3E, PPP1R3F, PPP1R3G, PPP1R9A, PPP1R9B, PPP2CB, PPP2R1A, PPP2R2C, PPP2R2D,
PPP2R3B, PPP2R5C, PPP2R5CP, PPP3CA, PPP3CA-DT, PPP3R1, PPP4R1, PPP5D1P, PPP6R2, PRAF2, PRC1-AS1, PRCD, PRDM10-DT, PRDM11, PRDM15, PRDM16, PRDM16-DT, PRDM2, PRDM4, PRDM5, PRDM6-AS1, PRELID1, PRELID3A, PREP, PREX1,
PRICKLE1, PRIMA1, PRIMPOL, PRKAB2, PRKACB, PRKACG, PRKAG2, PRKAR1A, PRKAR1B, PRKAR2A, PRKAR2A-AS1, PRKAR2B, PRKCA, PRKCD, PRKCE, PRKCQ-AS1, PRKD1, PRKD3, PRKD3-DT, PRKG2, PRMT1, PRMT2IP, PRNCR1, PROB1, PRODHLP,
PROK2, PROS1, PRP4K, PRPSAP1, PRR16, PRR35, PRR36, PRR5, PRR5-ARHGAP8, PRRC1, PRRC2B, PRRG3, PRRT1, PRRT3-AS1, PRRT4, PRSS21, PRSS23, PRSS27, PRSS30P, PRTFDC1, PRUNE2, PRXL2C, PSCA, PSD3, PSKH1,
PSMA1, PSMA7, PSMB11, PSMD13, PSMD2, PSME1, PSME2, PSMG2, PSMG3, PSMG3-AS1, PSMG4, PSPH, PTBP1, PTBP2, PTCH1, PTDSS2, PTEN, PTGER3, PTGES2, PTGES2-DT, PTGES3L, PTGES3L-AARSD1, PTH1R, PTK7, PTMA,
PTOV1, PTOV1-AS1, PTP4A2, PTP4A3, PTPDC1, PTPMT1, PTPN2, PTPN21, PTPN7, PTPN9, PTPRB, PTPRD, PTPRD-AS1, PTPRD-DT, PTPRF, PTPRG, PTPRK, PTPRN2, PTPRS, PTPRT, PTPRT-DT, PTPRU, PTPRZ1, PTTG1IP, PUF60,
PUM1, PURA, PUS1, PUSL1, PVT1, PWWP2B, PWWP3A, PXDN, PXDNL, PXK, PXMP2, PXT1, PXYLP1, PYGO1, PYGO2, PYY, QDPR, QSER1, QTMAN, QTMAN-AS1, QTRT2, R3HDM2, R3HDM2-DT, R3HDM4, RAB11B-AS1,
RAB11FIP4, RAB12, RAB15, RAB22A, RAB24, RAB2A, RAB31, RAB32, RAB33B-AS1, RAB35, RAB35-AS1, RAB3IL1, RAB40B, RAB40C, RAB42, RAB4A-AS1, RAB5IF, RAB6A, RAB6B, RABGGTA, RABL6, RAC1, RACK1P2, RAD21, RAD21-AS1,
RAD51B, RAD52, RADIL, RAI1, RAI14, RALB, RALBP1, RALGAPA2, RALGAPB, RALGDS, RALGPS1, RALY, RAMP1, RAN, RANBP9, RAP1B, RAP1GAP, RAP1GAP2, RAP1GAP2-AS1, RAP2A, RAP2B, RAP2CP1, RAPGEF2, RAPGEF4, RAPGEFL1,
RAPH1, RARG, RASAL3, RASD1, RASD2, RASGEF1A, RASGEF1B, RASGEF1C, RASGRF1, RASGRF2, RASGRP1, RASIP1, RASL10A, RASL11B, RASL12, RASSF3, RASSF7, RASSF8, RASSF8-AS1, RBCK1, RBFOX1, RBFOX2, RBFOX3, RBKS, RBM17,
RBM24, RBM26, RBM26-AS1, RBM38, RBM44, RBM5, RBMS3, RBPJ, RBPMS, RBPMS-AS1, RC3H1-DT, RCAN1, RCAN2, RCAN2-DT, RCAN3, RCBTB1, RCC1, RCC1L, RCC2, RCE1, RCL1, RCN2, RCOR1, RCOR2, RDH10,
RDH13, RDX, REC8, RECQL4, REEP2, REEP3, REEP5, REEP6, REL, REL-DT, RELA, RELT, REPIN1, REPS1, RER1, RERE, REST, RET, RETREG1, RETREG2, REV1, REV3L, REX1BD, RF02164, RFFL,
RFTN1P1, RFX2, RFX7, RGMA, RGMB-AS1, RGS12, RGS19, RGS9BP, RHBDF1, RHBDF2, RHBDL1, RHBDL3, RHBG, RHCE, RHEB, RHOBTB1, RHOBTB2, RHOD, RHOF, RHOG, RHOT1, RHPN1, RHPN1-AS1, RIC1, RILPL1,
RIMKLA, RIMKLB, RIMS1, RIMS2, RIMS3, RIMS4, RIN1, RIOX2, RIPOR2, RMC1, RMDN1, RN7SKP151, RN7SL319P, RN7SL555P, RN7SL681P, RN7SL687P, RN7SL745P, RN7SL799P, RN7SL96P, RNA5SP155, RNA5SP174, RNA5SP175, RNA5SP383, RNA5SP39, RNA5SP406,
RNA5SP435, RNA5SP499, RNA5SP519, RNASE10, RNF103, RNF103-CHMP3, RNF11, RNF128, RNF139-DT, RNF145, RNF152, RNF157, RNF166, RNF180, RNF187, RNF19A, RNF19B, RNF2, RNF213, RNF214, RNF215, RNF216, RNF217, RNF220, RNF227,
RNF24, RNF31, RNF38, RNF44, RNFT2, RNH1, RNPEP, RNPEPL1, RNU1-115P, RNU1-132P, RNU1-141P, RNU11-4P, RNU2-70P, RNU4-50P, RNU6-1000P, RNU6-110P, RNU6-1306P, RNU6-2, RNU6-332P, RNU6-430P, RNU6-466P, RNU6-56P, RNU6-653P, RNU6-664P, RNU6-685P,
RNU6-935P, RNU7-138P, RNU7-153P, ROCK2, ROGDI, ROR1, ROR2, RORA-AS1, RP9, RP9P, RPA1, RPH3AL, RPL17P29, RPL18AP16, RPL21P98, RPL23AP5, RPL34P1, RPL34P16, RPL36P6, RPL3P7, RPL7, RPL7AP72, RPLP0P3, RPRM, RPS19,
RPS4XP16, RPS4Y1, RPS6KA1, RPS6KA2, RPS6KA5, RPUSD1, RRAD, RRAGC, RRAGC-DT, RREB1, RRM2, RRP1, RRP1B, RRP7BP, RRP8, RS1, RSAD1, RSAD2, RSBN1L, RSPO3, RSPO4, RSRC1, RTEL1-TNFRSF6B, RTF1, RTL5,
RTL6, RTL9, RTN1, RTN2, RTN4, RTTN, RUBCN, RUFY1, RUFY3, RUNX1T1, RWDD3, RWDD3-DT, RYR1, RYR3, RYR3-DT, S100A10, S100A9, S1PR4, SACK1G, SACK1H, SACS, SAMD10, SAMD11, SAMD13, SAMD15,
SAMD4A, SAMD4B, SAMD5, SAMD8, SANBR, SAP25, SAP30L, SAP30L-AS1, SAPCD1, SAPCD2P2, SARAF, SATB1, SATB2, SBF1, SBF2-AS1, SBK1, SBK2, SCAANT1, SCAF4, SCAF8, SCAMP1, SCAMP1-AS1, SCAMP4, SCAMP5, SCAP,
SCARA3, SCARB2, SCARF1, SCML2, SCN1B, SCN3A, SCN4B, SCN5A, SCN8A, SCNN1A, SCP2D1, SCRIB, SCRT1, SCRT2, SCT, SCUBE1, SCUBE2, SCX, SDAD1P1, SDC1, SDCBP2, SDCCAG8, SDF4, SDHA, SDHAF2,
SDHAP4, SDHB, SEC16A, SEC24B, SEC24B-AS1, SEC24D, SEC61A2, SEC63P1, SEH1L, SEL1L2, SELENOO, SELENOS, SELPLG, SEMA3C, SEMA3F, SEMA4B, SEMA4C, SEMA5B, SEMA6D, SEMA7A, SENP3, SENP8, SEPHS1, SEPTIN1, SEPTIN10,
SEPTIN11, SEPTIN3, SEPTIN4, SEPTIN7-DT, SEPTIN7P1, SEPTIN7P6, SEPTIN9, SERGEF, SERP2, SERPINA12, SERPINB6, SERPINB9, SERPINE2, SERTAD4, SESN1, SESTD1, SETBP1, SETBP1-DT, SETD1B, SETD2, SETD5, SEZ6L, SF1, SF3A2, SFMBT1,
SFRP1, SFRP5, SFT2D2, SFXN1, SFXN4, SFXN5, SGCB, SGK3, SGMS2, SGO2, SGPP2, SGSM1, SGSM2, SH2B2, SH2B3, SH2D7, SH3BGRL, SH3BP2, SH3BP4, SH3GL1, SH3GLB2, SH3PXD2B, SH3RF1, SH3RF2, SH3RF3,
SHANK1, SHANK2, SHARPIN, SHB, SHC2, SHISA6, SHISA8, SHISA9, SHLD2, SHOC2, SHOX2, SHROOM1, SHROOM3, SIAH1, SIAH2, SIGLEC15, SIGMAR1, SIL1, SIN3B, SINHCAF, SIPA1, SIRT1, SIRT5, SIRT7, SIX3-AS1,
SIX5, SKA3, SKAP1, SKIDA1, SKIL, SKOR1, SLAIN1, SLC12A4, SLC12A7, SLC12A8, SLC15A4, SLC16A1, SLC16A3, SLC16A6, SLC16A8, SLC18A3, SLC19A1, SLC19A3, SLC1A1, SLC1A6, SLC20A1, SLC22A15, SLC22A23, SLC22A3, SLC22A31,
SLC22A5, SLC24A4, SLC25A10, SLC25A15, SLC25A22, SLC25A24, SLC25A25, SLC25A28, SLC25A29, SLC25A39, SLC25A4, SLC25A40, SLC25A42, SLC25A47, SLC25A51, SLC25A6, SLC26A1, SLC26A5, SLC27A1, SLC27A3, SLC27A4, SLC29A3, SLC2A1-DT, SLC2A14, SLC2A4RG,
SLC2A6, SLC2A8, SLC30A1, SLC30A3, SLC30A4, SLC30A8, SLC32A1, SLC35B2, SLC35D3, SLC35E1, SLC35F3, SLC35F4, SLC35G5, SLC36A4, SLC37A2, SLC37A4, SLC38A2, SLC38A8, SLC39A10, SLC39A13, SLC39A14, SLC39A4, SLC41A1, SLC43A2, SLC44A2,
SLC45A4, SLC46A1, SLC47A1, SLC4A11, SLC4A2, SLC4A3, SLC4A4, SLC4A7, SLC52A2, SLC5A10, SLC67A1, SLC6A11, SLC6A12, SLC6A12-AS1, SLC6A19, SLC6A20, SLC6A8, SLC6A9, SLC7A1, SLC7A10, SLC7A11-AS1, SLC7A2, SLC7A5, SLC7A5P1, SLC7A6,
SLC9A1, SLC9A2, SLC9A3-OT1, SLC9A5, SLC9A7, SLC9D1, SLCO2A1, SLCO4A1, SLCO5A1, SLIT1, SLIT3, SLITRK4, SLK, SLTM, SLX4, SMAD3, SMAD4, SMAD5, SMAD7, SMAD9, SMAGP, SMARCA2, SMARCA4, SMARCC1, SMARCC2,
SMARCD2, SMARCD3, SMCHD1, SMCO4, SMG1P3, SMIM10, SMIM13, SMIM17, SMIM43, SMIM7, SMKR1, SMNDC1, SMOX, SMPD2, SMPD4, SMPD4BP, SMURF2, SMYD3, SMYD4, SNAI3, SNAI3-AS1, SNAP29, SNAP91, SNAPC4, SNCAIP,
SNED1, SNHG10, SNHG28, SNHG7, SNN, SNORA26, SNORA56, SNORD109B, SNORD12C, SNORD23, SNORD82, SNTG2, SNTG2-AS1, SNX10, SNX10-AS1, SNX12, SNX14, SNX18, SNX24, SNX25, SNX25P1, SNX29, SNX30, SNX30-DT, SNX5,
SNX8, SOBP, SOCS3, SOCS3-DT, SORBS3, SORCS1, SORCS3, SORL1, SORT1, SOS2, SOWAHA, SOWAHC, SOX1, SOX10, SOX11, SOX13, SOX21, SOX8, SP1, SP4, SP5, SP7, SP8, SPACA3, SPACA7,
SPAM1, SPATA1, SPATA20, SPATS2, SPCS1, SPECC1, SPECC1-DT, SPEN, SPG21, SPHAR, SPHK1, SPIB, SPIN1, SPIN2A, SPIN2B, SPIN3, SPINDOC, SPIRE1, SPIRE2, SPMAP2, SPMIP4, SPNS2, SPOCK1, SPP1, SPPL2A,
SPPL2B, SPPL3, SPR, SPRING1, SPRY1, SPRY3, SPSB3, SPSB4, SPTB, SPTBN1, SPTBN4, SPTBN5, SPTSSA, SQLE, SQSTM1, SRC, SRCIN1, SRD5A3, SRGAP3, SRI, SRP14P2, SRPK3, SRPX, SRRM1, SRRM2,
SRRM2-AS1, SRRM3, SRSF2, SRSF4, SRSF7, SRSF9, SS18L1, SSB, SSBP3, SSBP4, SSC4D, SSH1, SSR4, SSR4P1, SSU72, SSU72-AS1, SSUH2, SSX2IP, ST14, ST3GAL2, ST3GAL3, ST3GAL5, ST3GAL6, ST6GALNAC2, ST7L,
STAB1, STAG1-DT, STARD10, STARD7, STARD8, STAU2, STEEP1, STIM2, STIM2-AS1, STK10, STK11, STK24, STK32A, STK35, STKLD1, STMN3, STMND1, STON2, STOX2, STUB1, STUB1-DT, STUM, STX11, STX16, STX18,
STX1A, STX2, STX3, STXBP5, SUGP2, SULT4A1, SUMO3, SUN1, SUN2, SUOX, SURF4, SUSD1, SUSD4, SUV39H2, SVIL, SYBU, SYN1, SYN3, SYNC, SYNDIG1L, SYNE2, SYNE4, SYNGR1, SYNGR2, SYNGR3,
SYNGR4, SYNJ2, SYPL1, SYT12, SYT14, SYT17, SYT3, SYT9-AS1, SYTL2, SZRD1, TAB2, TACC2, TACC3, TACR2, TADA2A, TAF4, TAF5L, TAFA4, TAFAZZIN, TANGO2, TAPT1, TAPT1-AS1, TARBP1, TARS3, TATDN2,
TATDN2P1, TBC1D1, TBC1D10B, TBC1D13, TBC1D14, TBC1D16, TBC1D20, TBC1D24, TBC1D2B, TBC1D30, TBC1D5, TBC1D9B, TBCCD1, TBCD, TBK1, TBL1YP1, TBL3, TBX1, TBX22, TBXA2R, TBXAS1, TCEA1, TCEA2, TCEAL8, TCF12,
TCF3, TCF4, TCF7, TCF7L2, TCOF1, TCP11L1, TCTA, TDRD6-AS1, TDRD7, TDRD9, TEAD1, TEDC1, TEDC2, TELO2, TENM3, TENT4A, TEPSIN, TERF2, TERT, TES, TESMIN, TET3, TEX10, TEX30, TEX38,
TEX52, TEX56P, TEX9, TFAP2A, TFAP2E-AS1, TFDP1, TFEB, TG, TGFBR1, TGFBR3, TGIF1, TGM1, TH2LCRR, THAP4, THBS4, THEM6, THOP1, THRB, THSD4, THUMPD2, THUMPD3-AS1, TIAM1, TIAM1-AS1, TIGAR, TIGD3,
TIGD5, TINCR, TIPARP, TIPE3, TIRAP, TJP1, TJP2, TK2, TLCD4, TLCD4-RWDD3, TLE2, TLE3, TLE4, TLK1, TLK2, TLL1, TLN1, TLN2, TLX1, TLX1NB, TM2D3, TM4SF19-AS1, TM6SF1, TM9SF3, TMBIM6,
TMC6, TMC7, TMCC1, TMCC1-DT, TMCC2, TMCO4, TMEFF1, TMEM114, TMEM117, TMEM120A, TMEM120B, TMEM121, TMEM129, TMEM130, TMEM131, TMEM131L, TMEM132A, TMEM132C, TMEM132D, TMEM132D-AS1, TMEM132E, TMEM132E-DT, TMEM143, TMEM150C, TMEM151A,
TMEM170B, TMEM171, TMEM175, TMEM178B, TMEM179, TMEM179B, TMEM184A, TMEM184B, TMEM187, TMEM201, TMEM203, TMEM210, TMEM219, TMEM221, TMEM229B, TMEM233, TMEM239, TMEM248, TMEM25, TMEM250, TMEM255B, TMEM259, TMEM263, TMEM263-DT, TMEM266,
TMEM268, TMEM35A, TMEM37, TMEM38A, TMEM38B, TMEM44, TMEM47, TMEM54, TMEM59L, TMEM61, TMEM62, TMEM64, TMEM74B, TMEM80, TMLHE, TMOD1, TMOD2, TMPO, TMPO-AS1, TMPPE, TMTC1, TMTC4, TMX4, TNFAIP2, TNFRSF11A,
TNFRSF18, TNIP2, TNIP3, TNK2, TNKS2-DT, TNNI1, TNNT1, TNRC18, TNRC6A, TNRC6B, TNS2, TNS2-AS1, TNS3, TNXB, TOLLIP, TOLLIP-DT, TOM1, TOMM20L, TOMM40P4, TOP1MT, TOP2B, TOP6BL, TOR1B, TOX2, TOX3,
TP53BP2, TP53I11, TP73, TPD52, TPD52L2, TPM4, TPO, TPPP, TPRA1, TPRG1L, TPRN, TPT1P3, TRABD, TRABD-AS1, TRADD, TRAF2, TRAF3IP2-AS1, TRAF5, TRAJ31, TRAK1, TRAM2, TRAM2-AS1, TRAP1, TRAPPC12, TRAPPC2L,
TRAPPC5, TRERF1, TRIB1, TRIB3, TRIM11, TRIM24, TRIM28, TRIM3, TRIM31, TRIM33, TRIM39, TRIM44, TRIM47, TRIM5, TRIM65, TRIM67, TRIM8, TRIOBP, TRIP10, TRIP13, TRMT1, TRMT61A, TRMT9B, TRNP1, TRPC1,
TRPC3, TRPC5, TRPM3, TRPM7, TRPV6, TRRAP, TSC2, TSC22D1, TSC22D1-AS1, TSC22D2, TSC22D3, TSEN34, TSEN54, TSNARE1, TSPAN1, TSPAN10, TSPAN11, TSPAN15, TSPAN3, TSPAN32, TSPAN33, TSPAN4, TSPAN5, TSPAN6, TSPAN9,
TSPOAP1-AS1, TSR1, TSR3, TST, TTBK1, TTC13, TTC21A, TTC23, TTC24, TTC28, TTC3, TTC36-AS1, TTC39A, TTC6, TTC7A, TTC9-DT, TTLL10, TTLL11, TTLL12, TTLL3, TTLL5, TTLL9, TTPA, TTYH1, TUB,
TUBA1B, TUBB2A, TUBB2B, TUBB4B, TUBGCP2, TUFT1, TULP3, TWF1, TWIST1, TXNDC11, TXNDC16, TXNDC5, TYMS, TYRO3, TYSND1, U2SURP, U62317.3, UAP1L1, UBAC1, UBALD1, UBC, UBE2D3, UBE2D4, UBE2E1, UBE2E2,
UBE2E2-DT, UBE2E3, UBE2F, UBE2F-SCLY, UBE2H, UBE2I, UBE2J2, UBE2N, UBE2Q1, UBE2Q2, UBE2S, UBE2Z, UBE3A, UBE3C, UBL4A, UBN1, UBP1, UBQLN4, UBXN2A, UBXN7-AS1, UCHL1-DT, UCK1, UGCG, UHRF1, UHRF2,
UICLM, ULK1, ULK2, ULK3, UMOD, UNC119B, UNC5B, UNC5D, UNC79, UNKL, UPF1, UPF3A, UPP2, UQCC5, URB2, URGCP, URGCP-MRPS24, URI1, USB1, USP10, USP12, USP13, USP14, USP2, USP22,
USP24, USP26, USP28, USP3-AS1, USP31, USP35, USP36, USP43, USP44, USP46, USP46-DT, USP48, USP49, USP6NL, USP6NL-AS1, USP7, UST, UTP14A, UTP4, UTS2B, UVSSA, UXS1, VANGL1, VAPA, VAPB,
VARS1, VASH1, VAV2, VAV3, VAX1, VAX2, VBP1, VCP, VCX2, VDAC1, VDAC3, VEPH1, VGLL3, VGLL4, VIPR1, VIPR2, VKORC1L1, VLDLR, VLDLR-AS1, VMAC, VN1R28P, VN1R38P, VN2R19P, VPREB1, VPS13C,
VPS13D, VPS16, VPS26A, VPS26B, VPS36, VPS37C, VPS37D, VPS4A, VPS54, VPS9D1, VSIG10L, VSTM2B, VSTM2B-DT, VSTM4, VWA5B2, WASH6P, WASHC4, WDR1, WDR17, WDR18, WDR24, WDR27, WDR37, WDR43, WDR5,
WDR81, WDR86-AS1, WDR88, WDR90, WDR91, WDSUB1, WDTC1, WHRN, WIPF1, WIPF3, WIPI2, WIZ, WNK1, WNK2, WNT2B, WNT4, WNT5A, WNT5B, WNT6, WNT7B, WNT9A, WNT9B, WRAP73, WRN, WRNIP1,
WSCD1, WSCD2, WTIP, WWC1, WWC2-AS2, WWC3, XAGE2, XBP1, XIST, XKR4, XPNPEP2, XPO4, XPO6, XPO7, XRCC3, XXYLT1, YBX1, YBX2, YBX3, YPEL1, YPEL2, YRDC, YTHDF1, YWHAH, YWHAZ,
YY1, Y_RNA, Z69720.1, Z93930.2, ZBED1, ZBED3-AS1, ZBTB12, ZBTB14, ZBTB24, ZBTB25, ZBTB34, ZBTB39, ZBTB4, ZBTB42, ZBTB44, ZBTB44-DT, ZBTB7A, ZBTB7C, ZC3H12A, ZC3H7A, ZCCHC14, ZCCHC2, ZCCHC24, ZDHHC11, ZDHHC11B,
ZDHHC18, ZDHHC2, ZDHHC23, ZDHHC24, ZDHHC5, ZDHHC8, ZDHHC8BP, ZEB1, ZEB1-AS1, ZEB2, ZFAND2A, ZFAND2A-DT, ZFAND2B, ZFAND4, ZFAND5, ZFAS1, ZFAT, ZFHX3, ZFP28, ZFP64, ZFP69, ZFP92, ZFPM1, ZFPM2, ZFTA,
ZFTRAF1, ZFX, ZFX-AS1, ZFY, ZFYVE21, ZFYVE9, ZGPAT, ZIC2, ZIK1, ZMIZ1, ZMIZ1-AS1, ZMYM2, ZMYND15, ZMYND19, ZNF12, ZNF16, ZNF18, ZNF211, ZNF22-AS1, ZNF236-DT, ZNF276, ZNF280C, ZNF280D, ZNF318, ZNF319,
ZNF333, ZNF34, ZNF341-AS1, ZNF354B, ZNF358, ZNF362, ZNF365, ZNF385A, ZNF385D, ZNF395, ZNF398, ZNF423, ZNF438, ZNF444, ZNF445, ZNF488, ZNF511, ZNF511-PRAP1, ZNF516, ZNF518B, ZNF521, ZNF532, ZNF536, ZNF581, ZNF598,
ZNF609, ZNF618, ZNF623, ZNF639, ZNF641, ZNF664, ZNF672, ZNF683, ZNF697, ZNF7, ZNF71, ZNF710, ZNF711, ZNF713, ZNF767P, ZNF768, ZNF783, ZNF793, ZNF800, ZNF804A, ZNF821, ZNF84, ZNF84-DT, ZNF852, ZNF879,
ZNFX1, ZNRF1, ZNRF2, ZSCAN1, ZSCAN5DP, ZSWIM7, ZSWIM8, ZYG11A, ZYG11B, ZYX, ZZZ3

Factor: DMC1 (DNA meiotic recombinase 1)
